# CMYC 18555785 Chip-Seq ESCs Mouse

Organism: Mus musculus
Source: Enrichr library ChEA 2022
Set type: target genes near binding peaks of a transcription factor in ChIP experiments
Resource: https://maayanlab.cloud/chea3/

Genes (1499):
Abca12, Abca4, Abcd3, Abhd12, Abi2, Abl1, Abl2, Abo, Abtb2, Acadl, Acbd3, Acbd6, Acmsd, Acoxl, Acss2, Actr1b, Actr3, Acvr1, Acvr1c, Acvr2a, Adam23, Adamts4, Adamtsl1, Adcy10, Adhfe1,
Adipor1, Adnp, Adora1, Adra1d, Adra2b, Afap1, Aff3, Afg2a, Agap1, Agfg1, Agps, Ahctf1, Aim2, Akt3, Aldh9a1, Alpk1, Als2, Anapc1, Angel2, Angpt4, Angptl1, Angptl2, Ank2, Ankar, Ankrd16,
Ankrd44, Ankrd45, Ano3, Ano7, Anxa5, Aox1, Ap1s3, Ap4e1, Apbb1ip, Apcs, Api5, Apip, Aplnr, Apoa2, Apobec4, Aqr, Arfgap2, Arfgef1, Arfgef2, Arhgap11a, Arhgap15, Arhgap21, Arhgap29, Arhgap30, Arhgap40,
Arhgef11, Arhgef4, Arid1a, Arid5a, Arl4c, Arl5a, Arl5b, Arl6ip6, Arl8a, Armc9, Arpc2, Arpc5, Asb1, Asb17, Asb18, Asnsd1, Aspm, Ass1, Astn1, Asxl1, Atf3, Atf6, Atg16l1, Atic, Atp11b,
Atp1a1, Atp1a2, Atp1a4, Atp1b1, Atp2b4, Atp6v1g3, Atp6v1h, Atp8b4, Atp9a, Atrn, Aven, Avpr1b, B3galt1, B3galt2, B3gat2, B3gnt7, B4galt3, B4galt5, Bag2, Bahd1, Banf2, Bank1, Bard1, Barhl1, Batf3,
Bbox1, Bcar3, Bcas1, Bcl10, Bcl2, Bcl2l1, Bcl2l11, Bdnf, Bend6, Bend7, Bfsp1, Bhlhe22, Bhlhe23, Bivm, Blcap, Blvra, Blzf1, Bmf, Bmp2, Bmp7, Bmpr2, Bok, Boll, Bpnt1, Btbd3,
Btg2, Bub1b, Bzw1, C1ql2, C1ql3, C8b, Cab39, Cacna1b, Cacna1e, Cacna1s, Cacnb2, Cacnb4, Cacybp, Cadm3, Camk1d, Camk1g, Camsap1, Capn2, Capn3, Capn8, Caprin1, Carf, Casp8, Casq1, Cass4,
Cat, Cbfa2t2, Cbln4, Cc2d2a, Ccdc121, Ccdc141, Ccdc148, Ccdc150, Ccdc3, Ccdc32, Ccdc34, Ccdc73, Ccdc93, Ccl20, Ccndbp1, Ccnt2, Ccnyl1, Cd244a, Cd247, Cd28, Cd302, Cd34, Cd44, Cd46, Cd48,
Cd55, Cd82, Cd84, Cd93, Cdan1, Cdc123, Cdc42bpa, Cdc73, Cdca7, Cdh19, Cdh20, Cdh22, Cdh26, Cdh4, Cdh7, Cdk15, Cdk18, Cdk5r2, Cdnf, Cds2, Celf2, Cenpf, Cenpl, Cep152, Cep170,
Cep350, Cfc1, Cfh, Cfhr1, Cflar, Cga, Chac1, Chchd5, Chd1l, Chd6, Chgb, Chi3l1, Chit1, Chml, Chmp4b, Chpf, Chrm4, Chst1, Chst10, Chst14, Ckap2l, Clasp1, Clk1, Clrn1, Cnga3,
Cnih3, Cnih4, Cnnm3, Cnnm4, Cnst, Cntn2, Cobll1, Cog6, Col19a1, Col20a1, Col3a1, Col4a3, Col4a4, Col5a1, Col5a2, Col9a1, Commd3, Commd7, Commd9, Copa, Cops2, Cops5, Cops7b, Cops8, Cox4i2,
Cox5b, Cpa6, Cps1, Cpxm1, Cr1l, Crb1, Crb2, Creb1, Creb3l1, Creg1, Creg2, Crispld1, Cryga, Crygd, Cse1l, Csnk2a1, Cspp1, Csrnp3, Csrp1, Cst3, Cst7, Cstf3, Ctcfl, Ctdspl2, Ctla4,
Ctnnbl1, Ctnnd1, Ctse, Cttnbp2nl, Cubn, Cul3, Cwc22, Cxcr1, Cxcr4, Cxxc4, Cyb5r1, Cyp20a1, Cyp24a1, Cyp27a1, Dab1, Dab2ip, Dapl1, Dapp1, Dars2, Dbh, Dbi, Dcaf6, Dcaf8, Ddit4l, Ddr2,
Ddx18, Ddx59, Dedd, Cr2, Degs1, Dennd1a, Dennd1b, Depdc7, Des, Dgkd, Dhrs9, Dhx35, Dhx9, Dido1, Dis3l2, Dkk2, Dlgap4, Dlx2, Crp, Dnajb2, Dnajc1, Dnajc10, Dnajc24, Dnajc5b, Dner,
Dnm3, Dnmt3b, Dnpep, Dock10, Dok5, Dpp10, Dpp4, Dpt, Dpyd, Drc8, Dsel, Dst, Dstn, Dstyk, Dtd1, Dtl, Dtwd1, Dusp10, Dusp12, Dusp2, Dusp23, Dut, Dync1i2, Dynlrb1, Dyrk3,
Dytn, Ebf4, Ecel1, Echdc3, Ect2, Edem3, Edn2, Edn3, Eef1b2, Eeig1, Eeig2, Efhc1, Efhd1, Efhd2, Ehd4, Ehf, Ehmt1, Eif2ak4, Eif2d, Eif2s2, Eif3j1, Eif3m, Eif4e2, Eif5b, Elf3,
Elf5, Elk4, Elovl6, Elp4, Emilin3, En1, Enah, Enpep, Epc2, Epha4, Ephb2, Ephx1, Erbb4, Esf1, Esrrg, Etnk2, Exo1, Exosc2, Ext2, Eya1, Eya2, F11r, F13b, F5, Fabp5,
Faf1, Fahd2a, Fam107b, Fam110a, Fam117b, Fam124b, Fam135a, Fam163a, Fam168b, Fam171a1, Fam171b, Fam174a, Fam178b, Fam20b, Fam72a, Fam78a, Fam78b, Fam98b, Farp2, Farsb, Fastkd2, Fbln7, Fbn1, Fbxl5, Fbxo28,
Fbxo3, Fbxo36, Fcamr, Fcer1a, Fcer1g, Fcgr2b, Fcrl6, Fcrla, Fcrlb, Fermt1, Fgf7, Fhl2, Fibin, Fjx1, Flrt3, Fmn1, Fmn2, Fmnl2, Fmo1, Fmo2, Fmo3, Fmo4, Fmod, Fn1, Fnbp1,
Fnbp1l, Fnip2, Foxa2, Frmd4a, Frmd5, Frrs1, Frzb, Fshb, Fsip1, Fubp3, Fzd5, Fzd7, G0s2, G6pc2, Gabpb1, Gad1, Gad2, Gal3st2, Galk2, Galnt13, Galnt3, Ganc, Garnl3, Gata3, Gatm,
Gbp5, Gbx2, Gdap1, Rgs16, Gfra4, Ggt7, Ggta1, Ghsr, Gigyf2, Gin1, Gipc2, Gja5, Gli2, Glrx2, Gls, Glul, Gnas, Gnb4, Golt1a, Gorab, Gorasp2, Gpa33, Gpatch2, Gpbar1, Gpc1,
Gpcpd1, Gpd2, Gpr107, Gpr155, Gpr158, Gpr161, Gpr176, Gpr21, Gpr25, Gpr37l1, Gpr39, Gpr45, Gpr52, Gpr55, Grb14, Grem1, Grem2, Gria2, Gsta3, Gtf3c3, Gtf3c4, Gtsf1l, Guca2b, Gucy2c, Gulp1,
Hadh, Hao1, Ppox, Hdac4, Hdlbp, Hecw2, Hes6, Hhat, Hibch, Hipk3, Hjurp, Hlx, Hmcn1, Hnf4g, Hnmt, Hnrnpu, Hs2st1, Hs6st1, Hsbp1, Hsd11b1, Hsd17b12, Hsd17b7, Hsfy2, Hspd1, Hspe1,
Htr2b, Iars2, Ica1l, Icos, Idh1, Ier5, Ier5l, Iffo2, Ifi209, Ifi211, Ift54, Ift70b, Igfbp2, Igfbp5, Igsf10, Igsf21, Igsf3, Igsf8, Igsf9, Ihh, Ikbke, Ikzf2, Il10, Il15ra, Il17a,
Il17f, Il18r1, Il18rap, Il19, Il1b, Il1r1, Il1r2, Il1rl1, Il1rl2, Il20, Il24, Il2ra, Il7, Ildr2, Immp1l, Inhbb, Ino80, Ino80d, Inpp1, Inpp4a, Inpp5d, Insig2, Rif1, Insm1, Ints7,
Ipo9, Iqcj, Irf6, Irs1, Ism1, Itch, Itga4, Itga6, Itga8, Itgav, Itgb6, Itih2, Itih5, Itln1, Itm2c, Itpka, Itpkb, Ivns1abp, Jag1, Jak1, Jph1, Jph2, Kcna3, Kcna4, Kcnb1,
Kcnb2, Kcnc4, Kcnd3, Kcne4, Kcnh1, Kcnh7, Kcnip3, Kcnj10, Kcnj13, Kcnj3, Kcnj9, Kcnk15, Kcnk2, Kcnq2, Kcnq5, Kcnt1, Kcnt2, Kctd18, Kctd3, Kdm1a, Kdm5b, Kdsr, Khdrbs2, Kif14, Kif16b,
Kif18a, Kif1a, Kif21b, Kif26b, Kif5c, Kifap3, Kiss1, Klf7, Klhdc8a, Klhdc9, Klhl12, Klhl20, Kmo, Ksr2, Kynu, Lactb2, Lad1, Lamb3, Lamc1, Lamc2, Lancl1, Laptm5, Lax1, Lbr, Lct,
Ldlrad3, Lefty1, Lefty2, Lemd1, Lgr4, Lgr6, Lgsn, Lhx2, Lhx3, Lhx4, Lhx9, Lin7c, Lin9, Lman2l, Lmbrd1, Lmo2, Lmo4, Lmod1, Lmx1a, Lmx1b, Lonrf2, Lpar1, Lpar3, Lpgat1, Lrig2,
Lrp1b, Lrp2, Lrrc52, Lrrc57, Lrrc7, Lrrfip1, Lrriq3, Lrrn2, Ly75, Ly9, Ly96, Lyg1, Lyg2, Lypd1, Lypd6, Lypd6b, Lypla1, Lyplal1, Lyrm2, Mab21l2, Macrod2, Mael, Mafb, Magi3, Mal,
Mall, Maml3, Man1a2, Manba, Map1lc3a, Map4k4, Mapkap1, Mapkapk2, Mapkbp1, Mapre1, Marco, Mark1, Mars2, Mbnl1, Lpcat4, Mc3r, Mcm3, Mcm6, Mdh1b, Mdm4, Med27, Meis2, Mertk, Mettl13, Mettl14,
Mettl8, Mff, Mfsd6, Mga, Mgat4a, Mgat5, Mgst2, Mgst3, Mitd1, Mixl1, Mkks, Mllt10, Mlph, Mmadhc, Mme, Mn1, Mogat1, Mpp4, Mpped2, Mpz, Mpzl1, Mr1, Mreg, Mrpl15, Mrpl33,
Mrpl44, Mrps14, Mrps26, Mrps9, Msc, Msrb2, Mstn, Mtx2, Muc15, Mybph, Myl1, Myo1b, Myo3a, Myo3b, Myoc, Myog, Myoz2, Naa20, Nab1, Nacc2, Nat10, Nav1, Nbea, Nbeal1, Ncf2,
Nck2, Nckap1, Nckap5, Ncoa2, Ncoa3, Ncs1, Ncstn, Ndrg3, Ndst3, Ndufa10, Ndufb3, Ndufs1, Neb, Nebl, Necab1, Negr1, Nek2, Nek6, Nek7, Nenf, Neu2, Neurl3, Neurog2, Nfasc, Nfatc2,
Nfe2l2, Nfkb1, Ngef, Ngf, Nhej1, Nhlh1, Nhlh2, Nif3l1, Ninl, Nkx2-2, Nkx2-4, Nlgn1, Nme7, Nmnat2, Nms, Nmur1, Nnat, Nop56, Nos1, Nos1ap, Notch1, Noxa1, Npas2, Npbwr1, Npepl1,
Nphp4, Nphs2, Npl, Nppc, Nr1i3, Nr4a2, Nr5a2, Nrp2, Nsfl1c, Nsl1, Nsun6, Ntng2, Ntsr1, Nuak2, Nucks1, Nuf2, Nup160, Nup210, Nup210l, Nup214, Nup35, Nvl, Nxph2, Nxt1, Obsl1,
Ogfrl1, Ola1, Olfm1, Olfml2b, Opn3, Oprk1, Optc, Osbpl6, Otor, Otos, Otud1, Pak6, Pam, Pamr1, Pappa2, Paqr8, Pard3b, Pard6b, Parp1, Pax1, Pax3, Pax6, Pbx1, Pbx3, Pcdh10,
Pcmtd1, Pcp4l1, Pcsk2, Pdc, Pdcd1, Pdcl3, Pde1a, Pde5a, Pde6d, Pdha2, Pdhx, Pdss1, Pdyn, Pecr, Per2, Pex19, Pex5l, Pfdn2, Pfkfb2, Pfkfb3, Pgap1, Pglyrp4, Phactr3, Phf20, Phf21a,
Phf3, Phlda3, Phlpp1, Pi15, Pid1, Pigc, Pigk, Pigm, Pign, Pigr, Pik3c2b, Pikfyve, Pip4k2a, Pkhd1, Pkp1, Pla2g4a, Pla2g4b, Pla2g4d, Pla2g4e, Pla2r1, Plcb1, Plcb4, Plcg1, Plcl1, Pld5,
Plekha3, Plekha6, Plekhb2, Plekhm3, Plrg1, Plxdc2, Plxna2, Pm20d1, Pmepa1, Pmp2, Pms1, Pnkd, Pogk, Polr3k, Postn, Pou2f1, Ppa2, Ppfia4, Ppip5k2, Ppp1r12b, Ppp1r15b, Ppp1r16b, Ppp2r5a, Ppp3ca, Ppp6c,
Prdm11, Prdm14, Prdx6, Prelp, Prex1, Prex2, Prg4, Prim2, Prkcq, Prnd, Prokr2, Prox1, Prpf18, Prr5l, Prrx1, Psen2, Psmb7, Psmd14, Psmf1, Ptbp2, Pter, Ptf1a, Ptgis, Ptgs1, Ptgs2,
Pth2r, Ptma, Ptp4a1, Ptpn1, Ptpn14, Ptpn18, Ptpn4, Ptpn7, Ptpra, Ptprc, Ptprd, Ptprj, Ptprn, Ptprt, Ptx3, Tns1, Pycr2, Pygb, Qser1, Qsox1, Qtman, R3hdm1, R3hdml, Rab14, Rab17,
Rab23, Rab3gap1, Rab3gap2, Rabgap1l, Rabif, Rag2, Ralb, Ralgapa2, Ralgapb, Ralgps1, Ralgps2, Raly, Ralyl, Rap1gds1, Rapgef1, Rapgef4, Raph1, Rapsn, Rasal2, Rasgrp1, Rassf2, Rassf5, Rb1cc1, Rbbp5, Rbl1,
Rbm15, Rbm17, Rbm18, Rbm38, Rbm43, Rbm44, Rbms1, Rc3h1, Rcn1, Rcor3, Rcsd1, Rd3, Rdh10, Resp18, Rev1, Rfx8, Rgl1, Rgs1, Rgs13, Rgs18, Rgs2, Rgs20, Rgs4, Rgs5, Rgs7,
Rgs8, Rhbdd1, Rims1, Rims4, Rin2, Rnasel, Rnd3, Rnf149, Rnf152, Rnf2, Rnf24, Sag, Rnpc3, Rnpep, Rp1, Rpe, Rpe65, Rpl31, Rpl37a, Rpl7, Rprd1b, Rprm, Rps6kc1, Rrbp1, Rrp15,
Rrs1, Rspo4, Rsu1, Runx1t1, Rxra, Rxrg, Ryr3, S1pr1, Sack1c, Sack1d, Sall4, Sardh, Satb2, Sccpdh, Scg2, Scly, Scn3a, Scn7a, Scn9a, Scrt2, Sctr, Scyl3, Sdccag8, Sdhc, Sec16b,
Sec22b, Sec24b, Sel1l2, Sele, Sell, Selp, Sema4c, Sema6d, Sephs1, Serpinb10, Serpinb11, Serpinb12, Serpinb13, Serpinb2, Serpinb5, Serpinb7, Serpinb8, Serpinc1, Serpine2, Sertad4, Sestd1, Setx, Sf3b1, Sfmbt2, Sft2d2,
Sp5, Sgk3, Sgpp2, Sh3bp4, Sh3gl2, Sh3glb1, Sh3glb2, Shisa4, Siah2, Sirpa, Ski, Sla2, Slamf1, Slamf6, Slamf7, Slamf8, Slamf9, Slc16a1, Slc16a14, Slc19a2, Slc19a3, Slc1a2, Slc20a1, Slc23a2, Slc24a3,
Slc24a5, Slc25a12, Slc25a24, Slc26a9, Slc27a2, Slc28a2, Slc2a1, Slc30a1, Slc30a10, Slc30a4, Slc32a1, Slc35f5, Slc38a11, Slc39a10, Slc39a12, Slc39a8, Slc40a1, Slc41a1, Slc44a5, Slc45a3, Slc4a10, Slc4a11, Slc4a3, Slc5a12, Slc67a2,
Slc9a2, Slc9a4, Slco4c1, Slco5a1, Smap1, Smarcal1, Smg7, Smox, Smyd2, Smyd3, Snai1, Snap25, Sned1, Snph, Snrpb, Snrpb2, Snrpe, Sntg1, Snx16, Snx7, Soat1, Sox13, Sox17, Sox2, Sp100,
Sp110, Sp140, Sp3, Spag16, Spata17, Spata3, Spats2l, Speg, Sphkap, Spopl, Spp2, Spred1, Spry1, Sptlc3, Src, Srgap2, Srp14, Srp9, Ssbp3, Sstr4, St18, St6galnac5, St8sia4, St8sia6, Stam,
Stam2, Stard7, Stat1, Stat4, Stau1, Stau2, Steap1, Steap3, Stk17b, Stk25, Stk35, Stk36, Stk39, Stk4, Stradb, Strbp, Stx16, Stx6, Suds3, Sulf1, Sulf2, Sumo1, Sun5, Susd4, Sycp2,
Syde2, Syt13, Syt14, Syt2, Syt6, Tada1, Taf3, Tagln2, Tanc1, Tank, Tasp1, Tatdn3, Tbc1d8, Tbl1xr1, Tbr1, Tbx19, Tbx5, Tcea1, Tcp11l1, Tdrd5, Teddm1a, Terf1, Tet2, Tfb2m, Tfpi,
Tgfb2, Tgfbrap1, Tgm2, Tgm3, Thap4, Thbs1, Thnsl1, Thsd7b, Timm17a, Tiprl, Tlk1, Tlr2, Tm4sf1, Tm4sf20, Tm4sf4, Tmbim1, Tmc2, Tmcc2, Tmco1, Tmeff2, Tmem131, Tmem14a, Tmem154, Tmem163, Tmem169,
Tmem177, Tmem182, Tmem183a, Tmem185b, Tmem233, Tmem37, Tmem51, Tmem53, Tmem62, Tmem63a, Tmem70, Tmem81, Tmem87b, Tmem9, Tmx4, Tnfrsf11a, Tnfsf10, Tnfsf18, Tnfsf4, Tnn, Tnni1, Tnnt2, Tnp1, Tnr, Top1,
Tor1aip2, Tor3a, Tox2, Tpp2, Tpr, Traf3ip3, Traf5, Traf6, Trak2, Tram1, Tram1l1, Tram2, Trdmt1, Trim32, Trim44, Trip12, Trpa1, Trpc3, Trpm7, Trpm8, Tsen15, Tsga10, Tshb, Tshz2, Tsn,
Tspan18, Tstd1, Ttbk2, Ttc17, Ttc21b, Ttl, Ttll11, Ttll4, Ttll7, Tubgcp4, Twist2, Txndc9, Tyro3, Uap1, Ube2e3, Ube2f, Ube2t, Ube2w, Ubiad1, Ubl3, Ubr1, Ubr3, Ubxn4, Uchl5, Uck2,
Ufc1, Ufm1, Uggt1, Ugt1a5, Uhmk1, Unc50, Unc80, Upf2, Upp2, Usf1, Ush2a, Usp20, Usp21, Usp24, Usp40, Usp50, Usp6nl, Usp8, Uxs1, Vamp4, Vangl1, Vangl2, Vapb, Vash2, Vav2,
Vcpip1, Vil1, Vim, Vma22, Vps4b, Vsig8, Vstm2l, Vtcn1, Vwc2l, Wdfy1, Wdr12, Wdr26, Wdr5, Wdr64, Wdr75, Wdr76, Wdsub1, Wipf1, Wls, Wnt10a, Wnt6, Wt1, Xcl1, Xirp2, Xkr4,
Xkr9, Xpr1, Xrcc5, Xrn2, Yod1, Zap70, Zbed6, Zbtb37, Zbtb41, Zbtb43, Zbtb46, Zc3h11a, Zc3h15, Zc3h6, Zcchc2, Zdbf2, Zeb2, Zfand2b, Zfp64, Zhx3, Zmynd8, Znhit6, Zranb3, Zswim2

Study: PMID:18555785
